GO term: ATP-dependent DNA/DNA annealing activity
Species: Caenorhabditis elegans
Database: Gene Ontology annotations
Description: An ATP-dependent activity that facilitates the formation of a complementary double-stranded DNA molecule.
Identifier: GO:0036310
Synonyms: nucleoside-triphosphatase activity involved in DNA annealing
Parent terms: is a ATP-dependent activity, acting on DNA; is a DNA/DNA annealing activity
Aspect: molecular function
Evidence codes: IBA biological aspect of ancestor; ISS sequence or structural similarity

Genes annotated directly (1):
- smrc-1 (SWI/SNF-related matrix-associated actin-dependent regulator of chromatin subfamily A-like protein 1 homolog): enables, ISS; IBA
